prenyltransferase activity
Bos taurus, Gene Ontology annotations

Catalysis of the transfer of a prenyl group from one compound (donor) to another (acceptor).

Identifier: GO:0004659
Parent terms: is a transferase activity, transferring alkyl or aryl (other than methyl) groups
Child terms with annotated genes: protein prenyltransferase activity (6); 4-hydroxybenzoate polyprenyltransferase activity (2); protoheme IX farnesyltransferase activity (1); squalene synthase [NAD(P)H] activity (1); prenyl diphosphate synthase activity (7); menadiol geranylgeranyltransferase activity (1)
Aspect: molecular function
Evidence codes: IBA biological aspect of ancestor; IEA electronic annotation

Genes annotated directly (4):
- PDSS1 (decaprenyl diphosphate synthase subunit 1): contributes to, IEA | enables, IEA
- NUS1 (NUS1 dehydrodolichyl diphosphate synthase subunit): contributes to, IEA | enables, IEA
- PDSS2 (decaprenyl diphosphate synthase subunit 2): contributes to, IEA | enables, IEA
- UBIAD1 (UbiA prenyltransferase domain containing 1): enables, IEA; IBA

Genes annotated directly: enables, IEA (7):
COX10, PTAR1, COQ2, FDPS, FNTA, FNTB, GGPS1

Further genes annotated to more specific terms (5):
- DHDDS (dehydrodolichyl diphosphate synthase subunit)
- RABGGTB (Rab geranylgeranyltransferase subunit beta)
- RABGGTA (Rab geranylgeranyltransferase subunit alpha)
- FDFT1 (farnesyl-diphosphate farnesyltransferase 1)
- PGGT1B (protein geranylgeranyltransferase type I subunit beta)
